# regulation of cysteine-type endopeptidase activity involved in apoptotic process (GO:0043281)

Organism: Homo sapiens
Source: miEAA, GO Annotations indirect mature

microRNAs (65):
hsa-let-7b-5p hsa-let-7c-5p hsa-miR-10b-3p hsa-miR-1181 hsa-miR-1207-3p hsa-miR-122-5p hsa-miR-125b-5p hsa-miR-126-3p hsa-miR-128-3p hsa-miR-140-5p hsa-miR-141-3p hsa-miR-145-5p hsa-miR-146a-5p hsa-miR-196a-5p hsa-miR-200a-3p hsa-miR-21-5p hsa-miR-2355-5p hsa-miR-3152-5p hsa-miR-331-3p hsa-miR-340-5p hsa-miR-34a-5p hsa-miR-34b-3p hsa-miR-34c-5p hsa-miR-3658 hsa-miR-371a-5p
hsa-miR-375-3p hsa-miR-3934-3p hsa-miR-3934-5p hsa-miR-4258 hsa-miR-429 hsa-miR-4330 hsa-miR-4426 hsa-miR-450b-5p hsa-miR-4530 hsa-miR-455-3p hsa-miR-4647 hsa-miR-4662b hsa-miR-4701-5p hsa-miR-4713-5p hsa-miR-4760-5p hsa-miR-4775 hsa-miR-522-3p hsa-miR-548c-3p hsa-miR-552-3p hsa-miR-577 hsa-miR-590-3p hsa-miR-615-3p hsa-miR-625-5p hsa-miR-629-3p hsa-miR-638
hsa-miR-646 hsa-miR-6757-3p hsa-miR-6778-3p hsa-miR-6782-3p hsa-miR-6791-3p hsa-miR-6807-5p hsa-miR-6829-3p hsa-miR-6832-3p hsa-miR-6836-3p hsa-miR-6867-3p hsa-miR-7108-3p hsa-miR-7856-5p hsa-miR-8061 hsa-miR-92a-3p hsa-miR-93-5p
